Organism: Homo sapiens
Source: MSigDB 2026.2.Hs, Human Phenotype Ontology

Members (92):
- ADAMTS3 (ADAM metallopeptidase with thrombospondin type 1 motif 3)
- ANOS1 (anosmin 1)
- APCDD1 (APC down-regulated 1)
- APOE (apolipoprotein E)
- AR (androgen receptor)
- AXIN2 (axin 2)
- AXL (AXL receptor tyrosine kinase)
- BMP15 (bone morphogenetic protein 15)
- BNC1 (basonuclin zinc finger protein 1)
- CCBE1 (collagen and calcium binding EGF domains 1)
- CCDC141 (coiled-coil domain containing 141)
- CDSN (corneodesmosin)
- CHD7 (chromodomain helicase DNA binding protein 7)
- COL17A1 (collagen type XVII alpha 1 chain)
- CYB5A (cytochrome b5 type A)
- CYP17A1 (cytochrome P450 family 17 subfamily A member 1)
- DHX37 (DEAH-box helicase 37)
- DSC3 (desmocollin 3)
- DUSP6 (dual specificity phosphatase 6)
- EPS8L3 (EPS8 signaling adaptor L3)
- ESR1 (estrogen receptor 1)
- FAT4 (FAT atypical cadherin 4)
- FEZF1 (FEZ family zinc finger 1)
- FGF17 (fibroblast growth factor 17)
- FGF8 (fibroblast growth factor 8)
- FGFR1 (fibroblast growth factor receptor 1)
- FIGLA (folliculogenesis specific bHLH transcription factor)
- FLRT3 (fibronectin leucine rich transmembrane protein 3)
- FOXA2 (forkhead box A2)
- FOXL2 (forkhead box L2)
- FSHB (follicle stimulating hormone subunit beta)
- FSHR (follicle stimulating hormone receptor)
- GATA4 (GATA binding protein 4)
- GJB2 (gap junction protein beta 2)
- GJB6 (gap junction protein beta 6)
- GLI2 (GLI family zinc finger 2)
- GNRH1 (gonadotropin releasing hormone 1)
- GNRHR (gonadotropin releasing hormone receptor)
- HESX1 (HESX homeobox 1)
- HLA-DRA (major histocompatibility complex, class II, DR alpha)
- HR (HR lysine demethylase and nuclear receptor corepressor)
- HS6ST1 (heparan sulfate 6-O-sulfotransferase 1)
- ITGB4 (integrin subunit beta 4)
- KCTD1 (potassium channel tetramerization domain containing 1)
- KISS1 (KiSS-1 metastasis suppressor)
- KISS1R (KISS1 receptor)
- KRT74 (keratin 74)
- LHB (luteinizing hormone subunit beta)
- LHX4 (LIM homeobox 4)
- LIPH (lipase H)
- LPAR6 (lysophosphatidic acid receptor 6)
- LSS (lanosterol synthase)
- MAP3K1 (mitogen-activated protein kinase kinase kinase 1)
- MDM2 (MDM2 proto-oncogene)
- MRPS22 (mitochondrial ribosomal protein S22)
- MSH4 (mutS homolog 4)
- NR0B1 (nuclear receptor subfamily 0 group B member 1)
- NR5A1 (nuclear receptor subfamily 5 group A member 1)
- NSMF (NMDA receptor synaptonuclear signaling and neuronal migration factor)
- NUP107 (nucleoporin 107)
- ORC6 (origin recognition complex subunit 6)
- OTX2 (orthodenticle homeobox 2)
- POLR3H (RNA polymerase III subunit H)
- POU1F1 (POU class 1 homeobox 1)
- PPP2R3C (protein phosphatase 2 regulatory subunit B''gamma)
- PROK2 (prokineticin 2)
- PROKR2 (prokineticin receptor 2)
- PROP1 (PROP paired-like homeobox 1)
- PSMB8 (proteasome 20S subunit beta 8)
- PSMC3IP (PSMC3 interacting protein)
- RPL21 (ribosomal protein L21)
- SEMA3A (semaphorin 3A)
- SEMA3E (semaphorin 3E)
- SNRPE (small nuclear ribonucleoprotein polypeptide E)
- SOX10 (SRY-box transcription factor 10)
- SOX3 (SRY-box transcription factor 3)
- SOX9 (SRY-box transcription factor 9)
- SPIDR (scaffold protein involved in DNA repair)
- SPRY4 (sprouty RTK signaling antagonist 4)
- SRA1 (steroid receptor RNA activator 1)
- SRY (sex determining region Y)
- TAC3 (tachykinin precursor 3)
- TACR3 (tachykinin receptor 3)
- TBX3 (T-box transcription factor 3)
- TP63 (tumor protein p63)
- VAMP7 (vesicle associated membrane protein 7)
- WDR11 (WD repeat domain 11)
- WT1 (WT1 transcription factor)
- WWOX (WW domain containing oxidoreductase)
- ZBTB20 (zinc finger and BTB domain containing 20)
- ZFPM2 (zinc finger protein, FOG family member 2)
- ZSWIM7 (zinc finger SWIM-type containing 7)

Gene set: HP_ABNORMALITY_OF_SECONDARY_SEXUAL_HAIR
Abnormality of secondary sexual hair. Abnormality of the growth of secondary sexual hair, which normally ensues during puberty. In males, secondary sexual hair usually comprises body hair, including underarm, abdominal, chest, and pubic hair. In females, secondary sexual hair usually comprises a lesser degree of body hair, most prominently underarm and pubic hair. [https://orcid.org/0000-0002-0736-9199]
Exact source: HP:0009888
